# apicolateral plasma membrane (GO:0016327)

Organism: Mus musculus
Source: miEAA, GO Annotations indirect mature

microRNAs (42):
mmu-miR-3070-3p mmu-miR-301b-3p mmu-miR-3470a mmu-miR-1192 mmu-miR-149-5p mmu-miR-200a-3p mmu-miR-320-3p mmu-miR-10a-5p mmu-miR-3070-2-3p mmu-miR-339-5p mmu-miR-362-5p mmu-miR-3572-3p mmu-miR-3065-5p mmu-miR-203-5p mmu-miR-17-5p mmu-miR-706 mmu-miR-324-3p mmu-miR-451a mmu-miR-139-5p mmu-miR-7b-5p mmu-miR-185-5p mmu-miR-5135 mmu-miR-34b-5p mmu-miR-690 mmu-miR-190a-5p
mmu-miR-694 mmu-miR-5101 mmu-miR-9-5p mmu-miR-669b-5p mmu-miR-680 mmu-miR-19b-3p mmu-miR-466l-3p mmu-miR-194-5p mmu-miR-541-5p mmu-miR-10b-5p mmu-miR-136-5p mmu-miR-434-3p mmu-miR-340-5p mmu-miR-495-3p mmu-miR-742-3p mmu-miR-124-3p mmu-miR-338-5p
